regulation of natural killer cell differentiation
Gallus gallus, Gene Ontology annotations

Any process that modulates the frequency, rate or extent of natural killer cell differentiation.

Identifier: GO:0032823
Synonyms: regulation of NK cell differentiation
Parent terms: is a regulation of natural killer cell activation; is a regulation of lymphocyte differentiation
Regulates: regulates natural killer cell differentiation
Child terms with annotated genes: positive regulation of natural killer cell differentiation (3)
Aspect: biological process
Evidence codes: IEA electronic annotation

Genes annotated directly (1):
- PRDM1 (PR/SET domain 1): involved in, IEA

Further genes annotated to more specific terms (3):
GAS6, RASGRP1, PPP1R36
